# MP_INCREASED_SUSCEPTIBILITY_TO_FLAVIVIRIDAE_INFECTION_INDUCED_MORBIDITY_MORTALITY

Organism: Mus musculus
Source: MSigDB 2026.2.Mm, Mammalian Phenotype Ontology

increased likelihood that an organism will display the expected moribund state caused by a Flaviviridae infection or from components of or toxins produced by a virus from this Family

Members (8):
- Dhx58 (DExH-box helicase 58)
- Cgas (cyclic GMP-AMP synthase)
- Mavs (mitochondrial antiviral signaling protein)
- Rigi (RNA sensor RIG-I)
- Il34 (interleukin 34)
- Stat2 (signal transducer and activator of transcription 2)
- Selenok (selenoprotein K)
- Sarm1 (sterile alpha and HEAT/Armadillo motif containing 1)

Exact source: MP:0031044
